GO term: neuroblast division
Species: Caenorhabditis elegans
Database: Gene Ontology annotations
Description: The process resulting in the physical partitioning and separation of a neuroblast into daughter cells. A neuroblast is any cell that will divide and give rise to a neuron.
Identifier: GO:0055057
Synonyms: neuroblast cell division
Parent terms: is a cell division; part of neuroblast proliferation
Child terms with annotated genes: asymmetric neuroblast division (13)
Aspect: biological process
Evidence codes: IMP mutant phenotype

Genes annotated directly (1):
- egl-46 (Transcription factor egl-46): involved in, IMP PMID:2721931

Further genes annotated to more specific terms (13):
- par-4 (Serine/threonine-protein kinase par-4)
- mop-25.2 (MO25-like protein 2)
- egl-44 (TEA domain-containing protein;Transcription enhancer factor-like protein egl-44)
- pig-1 (Maternal embryonic leucine zipper kinase)
- cam-1 (Tyrosine-protein kinase receptor cam-1)
- cnt-2 (Arf-GAP with ANK repeat and PH domain-containing protein cnt-2)
- nmy-2 (Myosin-11)
- egl-13 (HMG box domain-containing protein;Transcription factor egl-13)
- ham-1 (Stork-head box protein ham-1)
- scrt-1 (C2H2-type domain-containing protein)
- strd-1 (STE20-related kinase adapter protein strd-1)
- par-1 (Serine/threonine-protein kinase par-1)
- sptf-3 (Specificity protein transcription factor 3)
